# Golgi cis cisterna

Organism: Drosophila melanogaster
Source: Gene Ontology annotations
Aspect: cellular component
Evidence codes: IBA biological aspect of ancestor; IDA direct assay

The Golgi cisterna closest to the endoplasmic reticulum; the first processing compartment through which proteins pass after export from the ER.

Genes annotated directly (11):
- lva (lava lamp): located in, IDA PMID:21490149
- Papst2 (PAPS transporter 2): located in, IDA PMID:22251795
- Gmap (Golgi microtubule-associated protein): located in, IDA PMID:16904228
- GM130 (Golgi matrix protein 130 kD): is active in, IBA | located in, IDA PMID:19001129; IDA PMID:21835342
- CG9590 (uncharacterized protein): is active in, IDA PMID:25453831; IDA PMID:39129673
- Tango1 (Transport and Golgi organization 1): located in, IDA PMID:23369713
- sfl (sulfateless): located in, IDA PMID:22251795
- CG6569 (uncharacterized protein): is active in, IBA
- opm (opossum): located in, IDA PMID:22094269
- garz (gartenzwerg): is active in, IBA | located in, IDA PMID:22349697
- Glg1 (Golgi complex-localized glycoprotein 1): located in, IDA PMID:12029485

Further genes annotated to more specific terms (1):
ZnT86D

Identifier: GO:0000137
Synonyms: Golgi apparatus cis cisterna
Parent terms: is a Golgi cisterna
Child terms with annotated genes: Golgi cis cisterna membrane (1)
